# positive regulation of Rac protein signal transduction

Organism: Bos taurus
Source: Gene Ontology annotations
Aspect: biological process
Evidence codes: IEA electronic annotation; ISS sequence or structural similarity

Any process that activates or increases the frequency, rate or extent of Rac protein signal transduction.

Genes annotated directly (1):
- DAG1 (dystroglycan 1): involved in, IEA; ISS

Genes annotated directly: involved in, IEA (12):
- CRK (CRK proto-oncogene, adaptor protein)
- CRKL (CRK like proto-oncogene, adaptor protein)
- DOK7 (docking protein 7)
- FNTA (farnesyltransferase, CAAX box, subunit alpha)
- LAMA1 (laminin subunit alpha 1)
- LRP4 (LDL receptor related protein 4)
- MUSK (muscle associated receptor tyrosine kinase)
- PIK3CB (phosphatidylinositol-4,5-bisphosphate 3-kinase catalytic subunit beta)
- PIK3CG (phosphatidylinositol-4,5-bisphosphate 3-kinase catalytic subunit gamma)
- RASGRF1 (Ras protein specific guanine nucleotide releasing factor 1)
- SRC (SRC proto-oncogene, non-receptor tyrosine kinase)
- WNT5A (Wnt family member 5A)

Identifier: GO:0035022
Synonyms: up regulation of Rac protein signal transduction; up-regulation of Rac protein signal transduction; upregulation of Rac protein signal transduction
Parent terms: is a regulation of Rac protein signal transduction; is a positive regulation of small GTPase mediated signal transduction
Regulates: positively regulates Rac protein signal transduction
